# T84

Organism: Homo sapiens
Source: Harmonizome dataset DepMap CRISPR Gene Dependency
Set type: cell line
Association: gene-cell line associations by sensitivity of cell line to gene knockdown
Measurement: relative cell proliferation

Genes (650):
UBAC1, RGMB, IFT46, SPHKAP, TMEM219, LRRC38, LRIG1, HSD17B1, TMEM255A, SLCO6A1, HR, PLCE1, GCM2, PABPC3, PLOD1, OR5AK2, DIPK1B, KATNA1, STK36, XPO7, PLXNA4, SCARB2, ABLIM3, PIP5K1B, SPINK8,
PSG1, PRKAB1, APOBEC3G, ULK1, CDX2, NPW, HES1, TNFRSF11A, SLC28A3, RAMP2, ARHGAP25, NECAB3, GUCY1A2, DRC12, IQGAP1, C2CD4B, PPP1R26, LAMP5, MLIP, C19orf33, CCR1, STPG4, UPRT, MPZL2, MS4A6A,
ALPL, RADIL, AGBL3, MCAM, SFRP1, SRRM5, SPARCL1, ZKSCAN8, KCNE2, RGS9BP, USP4, CNP, STK39, STX2, OR52N1, RCN2, PITHD1, OR6B3, NKD1, SLC19A2, ANKRD53, XAF1, FERMT1, WDR45, NOTCH1,
BET1L, GAN, TAS2R10, PCDHB4, MIF, NEO1, SULT1C4, ABRAXAS2, PLA2G6, CTNNBIP1, KLHL3, STK38L, URAD, HGFAC, RXRB, KDELR3, BCL7A, KLK13, SPATA13, STAP2, ZNF763, TRMO, CASP14, KIAA1191, GATA6,
PTCH1, RPRD1A, LNX2, PODXL, CLDND1, CHRNA10, ZNF229, DSC3, ACYP1, FA2H, DENND10, KCTD11, ZNF142, EDEM2, PRSS27, FCRLA, SPATA12, ZSCAN32, PCDHB1, OPALIN, THUMPD2, EPM2A, NLRP6, LRRC26, SMIM24,
UNC79, GFOD2, TEK, RGS11, GPR161, SPATA2, CARD9, PLEKHJ1, CDK19, SRM, CERT1, BRI3BP, VSIG10, ZNF862, LLGL2, PIGV, NLGN1, CHRNA3, EFNA4, LDOC1, MMEL1, OSBPL6, SHROOM3, SFXN5, SLC9A7,
NMU, IZUMO1, CSF1, TNS1, GABPB2, PRKAA1, PSKH2, LCNL1, NIF3L1, AZU1, ZNF589, PLK3, CAMK2A, STOX1, XPO6, RASSF2, SH2D3A, PTGS1, LYG1, ATG101, BOLL, AGGF1, PACRGL, PCDHB3, WBP4,
DOK3, GPLD1, PYGO2, HDHD5, SSTR5, SMIM11, ESRP2, CNTNAP3, SP9, CCND2, ZNF324, PLK5, FSD1, RNF19B, NUDT14, C11orf52, CLN8, CORO1C, RNASE2, TMEM217, MEX3A, M1AP, SPINT2, FNDC10, DEFB119,
FDFT1, AARSD1, CFAP276, TOX2, HOXB13, TRPC4AP, BRSK2, LHX3, FBXO30, NCSTN, TUBB3, RSRP1, SLC22A5, CNTROB, HMG20B, MTNR1B, UNG, HNF4A, CDKN1B, DIABLO, SERPINA12, LCN6, TMEM97, CXXC4, SMAD4,
TCF7L2, KLHL38, TEX14, DNAJB11, PSG4, XAGE2, APOBEC2, BHMT2, TRAPPC14, ELOVL6, ASTE1, TMEM39B, SLC6A4, ZDHHC8, BCL2L11, DNAH1, IFT25, P4HTM, ERMARD, EPS8L2, PRR15, KHNYN, KDR, EGFL7, SMTNL2,
ERAP1, LARP6, C15orf62, CLEC17A, KRTAP1-1, SSPN, SOCS6, UGDH, CASP1, BRK1, NAT8, REP15, OR51E2, SEMA6C, BAG6, PODNL1, NIBAN2, BMP8B, OSER1, PCDHGC4, ATP8B2, ZNF213, DALRD3, PRKACA, CCL28,
RAB40A, DRAM2, WDR27, TTC7A, DVL2, CPNE3, ARHGAP22, ARHGAP27, TMEM151B, RCAN1, BMPR2, TLCD3A, ARPC5L, CIC, TTYH2, TMEM179B, FOXO3B, AGO4, GLIPR2, ITLN2, CCDC117, GLIPR1L1, GPC4, FBXO43, IL1A,
H2AC1, SLC30A1, CTNNB1, KCNG3, GPR4, LRRCC1, NTAN1, GLIS2, TMEM95, KLK1, IL1RN, NCR3, PIGU, SYP, GARIN6, PLG, CRTAP, MYO6, KIFAP3, SP5, SYDE2, ZSWIM4, WDR53, ARHGAP26, VASP,
ASPRV1, MVB12A, PCDHA10, SNX1, SRMS, HYCC2, PTX3, XKR8, SLAMF9, TUBA3C, RHOF, SPIC, CREG2, RILPL2, SPOCD1, PLSCR2, LNX1, ABTB3, RB1CC1, B3GAT3, GPR37, UNC93A, EXOC7, TACC2, TMEM131,
PGLS, CRP, DHRS9, ALKBH4, PPP1R3F, TECRL, SLC16A4, IFI35, EPS8, DNM3, RCBTB2, CXCR6, NDFIP1, COL7A1, RPS6KA3, MC5R, ENTR1, CROCC, PPP1R16A, STRADA, CIMIP4, PIGX, PIRT, RCOR1, ODF1,
MYO1H, ID3, MOK, CTSZ, TECR, C10orf71, PDGFA, CEMP1, SENP5, EPB41L3, NKX2-5, ST6GAL2, CCDC60, L3MBTL4, CCDC80, NAGLU, KRTAP29-1, RHPN2, PSD2, ZC3H12B, CD84, ARHGAP4, LGALS7B, ARHGEF5, GLB1,
SATB2, ZMYM2, NETO1, H1-0, GDF10, GMPR, SAMSN1, RING1, MORC2, FAM229A, AQP6, NFATC4, INPP5E, WNT11, CELSR3, IL5, OR4X1, TAF4B, APOBEC3C, FGL2, SCHIP1, POGLUT1, CHRFAM7A, SOST, GJA4,
UBE2Z, DIS3L, CT47B1, METTL26, SHISAL2A, SERPINF1, TMEM132D, RNF121, APOO, HOXD13, GRK2, DGCR2, ZNF266, TGM1, MYOF, KRTAP21-3, GNPTAB, MRPL13, SUN5, DHRS2, IL36RN, PRODH, TDRKH, IQCF3, AXIN2,
ETFA, HOXA9, RALBP1, PRR14, ARFGAP3, IGF2R, DET1, ACYP2, PTBP2, BMP2, C1orf185, OR2D3, DPY19L3, H2AC25, GABRP, SIMC1, ALMS1, BSG, WASF2, CRYGC, RPGR, ZMIZ1, MPST, RBM3, NIT2,
ERCC6L2, KRT81, SMIM9, KMT5B, LRP3, AKR1C2, ULBP2, GOLPH3L, TMEM59, IL36R, LOC105375355, CBLL1, DHCR24, BATF2, MYSM1, CHTOP, ADAMTS15, MR1, DNAJC7, SSH2, GTPBP8, SYNCRIP, RAB8A, MIPOL1, CHRNG,
MAST4, CENPB, SP2, NUAK1, CETP, TGOLN2, ARHGAP35, MPIG6B, CD247, MS4A5, AMER2, ATG7, PGPEP1, TEPSIN, PRADC1, CAPG, ADAMTS18, RABIF, ADPRS, MRPS30, PABPC5, LZTS1, ONECUT3, TBX19, SNX18,
SLC66A3, KCNMB4, TTC8, TANC2, AMER1, FCGR3B, BMPR1A, ZNF37A, EPHA10, PTPRM, CDK20, SUV39H1, FES, TFAP4, DHRS4L2, PRKCG, XIRP1, DENND2A, ACHE, BLCAP, FBXO11, PCP2, ARRDC1, ADORA2B, CLEC3B,
HSPA13, KRT222, TAAR5, MRPL44, ZNF891, SERP1, UBE2J2, C19orf18, TNFRSF1A, CEND1, TSPAN3, PIGO, OR5M9, GUCA2B, RBM33, EPHX1, C2orf15, SLC16A8, ANTKMT, CACNA1I, PID1, NFKBIA, TAOK2, ABRA, MFSD1,
IQCC, UGT1A3, IRX4, KCNK6, TCF7L1, ANGPTL6, ZNG1A, HINT2, OSGIN1, H2AC8, GABRA1, NYNRIN, ARAF, DOLK, SLC6A20, ERP27, TMEM59L, MPI, PUSL1, NBPF3, SPICE1, NFX1, NR1I3, MAGEA12, ZNF268,
BLVRB, EXOC8, GRM4, SHC1, SPTLC3, TRAF4, LAMB2, SLFN5, KNSTRN, STARD6, NUDT12, ZNF134, CEP126, COL5A2, NMRAL1, TAGLN, SLC6A15, NEMP2, SPACA9, ATP6V0D2, CERKL, NAA16, RCVRN, POC1B, CNTNAP1,
TNFRSF8, MMP19, ILDR2, AK5, GAGE12H, PCDHA11, ARPC5, SLC7A13, UGT1A4, ZMYM3, CHRNB1, TM9SF4, PROK2, MTHFD1, KCNAB3, ZDBF2, ATP1B4, FAS, SUMO1, SYT1, NDUFA7, WDFY4, DHX34, RNLS, CFAP97D1

Link: https://depmap.org/portal/cell_line/ACH-000381
